# infantile-onset myofibrillar myopathy-2B

Organism: Mus musculus
Source: Alliance of Genome Resources disease annotations
Evidence codes: IEA electronic annotation

A myofibrillar myopathy that has material basis in homozygous mutation in the CRYAB gene on chromosome 11q23.

Associated genes (1):
- Cryab (crystallin, alpha B): implicated via orthology, IEA based on CRYAB (Hsa)

Identifier: DOID:0080309
Synonyms: alpha-b crystalin-related fatal infantile hypertonic myofibrillar myopathy; fatal infantile hypertonic myofibrillar myopathy; MFM2B; MFM, fatal infantile hypertonic, alpha-b crystallin-related
Parent terms: is a autosomal recessive disease; is a myofibrillar myopathy
